Organism: Homo sapiens
Source: TFLink, small- and large-scale evidence (part 2 of 5)

Targets, continued:
CSTF1, CSTF2, CSTF2T, CSTF3, CSTPP1, CT62, CTBP1, CTBP2, CTBS, CTC1, CTCF, CTCFL, CTDNEP1, CTDP1, CTDSP1, CTDSP2, CTDSPL, CTDSPL2, CTF1, CTH, CTHRC1, CTIF, CTNNA1, CTNNA2, CTNNAL1,
CTNNB1, CTNNBIP1, CTNNBL1, CTNND1, CTNND2, CTNS, CTPS1, CTPS2, CTR9, CTRC, CTSA, CTSB, CTSC, CTSD, CTSE, CTSF, CTSG, CTSH, CTSK, CTSL, CTSO, CTSS, CTSV, CTSZ, CTTN,
CTTNBP2, CTTNBP2NL, CTU1, CTU2, CTXN1, CTXN2, CTXN3, CTXND2, CUEDC1, CUEDC2, CUL1, CUL2, CUL3, CUL4A, CUL4B, CUL5, CUL7, CUL9, CUTA, CUTC, CUX1, CUX2, CUZD1, CWC15, CWC22,
CWC25, CWC27, CWF19L1, CWF19L2, CX3CL1, CXADR, CXCL14, CXCL16, CXCL2, CXCL3, CXCL8, CXCR3, CXCR4, CXCR5, CXCR6, CXorf38, CXorf58, CXorf66, CXXC1, CXXC4, CXXC5, CYB561, CYB561A3, CYB561D1, CYB561D2,
CYB5A, CYB5B, CYB5D1, CYB5D2, CYB5R1, CYB5R2, CYB5R3, CYB5R4, CYB5R5, CYBA, CYBC1, CYBRD1, CYC1, CYCS, CYFIP1, CYFIP2, CYGB, CYLD, CYP11A1, CYP17A1, CYP1A1, CYP1B1, CYP20A1, CYP26A1, CYP26B1,
CYP27A1, CYP27C1, CYP2B6, CYP2C18, CYP2C8, CYP2D7, CYP2E1, CYP2J2, CYP2R1, CYP2S1, CYP2U1, CYP2W1, CYP39A1, CYP3A4, CYP3A43, CYP3A5, CYP46A1, CYP4B1, CYP4F11, CYP4F12, CYP4F22, CYP4F3, CYP4F8, CYP4V2, CYP4X1,
CYP51A1, CYP7A1, CYP7B1, CYP8B1, CYREN, CYRIA, CYRIB, CYS1, CYSRT1, CYSTM1, CYTH1, CYTH2, CYTH3, CYTH4, CYTIP, CYTL1, CZIB, D2HGDH, DAAM1, DAB1, DAB2, DAB2IP, DACH1, DACT3, DAD1,
DAG1, DAGLA, DAGLB, DALRD3, DAND5, DAO, DAP, DAP3, DAPK1, DAPK2, DAPK3, DAPP1, DARS1, DARS2, DAW1, DAXX, DAZAP1, DAZAP2, DBF4, DBF4B, DBH, DBI, DBN1, DBNDD1, DBNDD2,
DBNL, DBP, DBR1, DBT, DBX1, DCAF1, DCAF10, DCAF11, DCAF12, DCAF13, DCAF15, DCAF16, DCAF17, DCAF4, DCAF5, DCAF6, DCAF7, DCAF8, DCAKD, DCBLD1, DCBLD2, DCC, DCDC2, DCDC2B, DCHS1,
DCHS2, DCLK1, DCLK2, DCLRE1A, DCLRE1B, DCLRE1C, DCN, DCP1A, DCP1B, DCP2, DCPH1, DCPS, DCST2, DCTD, DCTN1, DCTN2, DCTN3, DCTN4, DCTN5, DCTN6, DCTPP1, DCUN1D1, DCUN1D2, DCUN1D3, DCUN1D4,
DCUN1D5, DCXR, DDA1, DDAH1, DDAH2, DDB1, DDB2, DDC, DDHD1, DDHD2, DDI2, DDIAS, DDIT3, DDIT4, DDN, DDOST, DDR1, DDR2, DDRGK1, DDX1, DDX10, DDX11, DDX17, DDX18, DDX19A,
DDX19B, DDX20, DDX21, DDX23, DDX24, DDX25, DDX27, DDX28, DDX31, DDX39A, DDX39B, DDX3X, DDX4, DDX41, DDX42, DDX46, DDX47, DDX49, DDX5, DDX50, DDX51, DDX52, DDX54, DDX55, DDX56,
DDX59, DDX6, DDX60, DDX60L, DEAF1, DECR1, DECR2, DEDD, DEDD2, DEF6, DEF8, DEFA6, DEFB123, DEFB124, DEFB125, DEFB126, DEFB132, DEGS1, DEGS2, DEK, DELE1, DEMA1, DENND10, DENND1A, DENND1B,
DENND1C, DENND2A, DENND2B, DENND2C, DENND2D, DENND3, DENND4A, DENND4B, DENND4C, DENND5A, DENND5B, DENND6A, DENND6B, DENR, DEPDC1, DEPDC1B, DEPDC4, DEPDC5, DEPDC7, DEPP1, DEPTOR, DERA, DERL1, DERL2, DERL3,
DERPC, DES, DESI1, DESI2, DET1, DEUP1, DEXI, DFFA, DFFB, DGAT1, DGAT2, DGCR2, DGCR6L, DGCR8, DGKA, DGKB, DGKD, DGKE, DGKG, DGKH, DGKI, DGKQ, DGKZ, DGLUCY, DGUOK,
DHCR24, DHCR7, DHDDS, DHDH, DHFR, DHFR2, DHODH, DHPS, DHRS1, DHRS11, DHRS12, DHRS13, DHRS2, DHRS3, DHRS4, DHRS4L2, DHRS7, DHRS7B, DHRS9, DHRSX, DHTKD1, DHX15, DHX16, DHX29, DHX30,
DHX32, DHX33, DHX34, DHX35, DHX36, DHX37, DHX38, DHX40, DHX57, DHX58, DHX8, DHX9, DIABLO, DIAPH1, DIAPH2, DIAPH3, DICER1, DIDO1, DIMT1, DIO1, DIO2, DIP2A, DIP2B, DIP2C, DIP2C-AS1,
DIPK1A, DIPK1B, DIPK1C, DIPK2A, DIPK2B, DIRAS1, DIRAS2, DIS3, DIS3L, DIS3L2, DISC1, DISP1, DISP2, DISP3, DIXDC1, DKC1, DKFZp313A047, DKFZp434P228, DKK1, DKK2, DKK3, DKK4, DKKL1, DLAT, DLC1,
DLD, DLEU1, DLG1, DLG2, DLG3, DLG4, DLG5, DLGAP1, DLGAP3, DLGAP4, DLGAP5, DLK2, DLL1, DLL3, DLL4, DLST, DLX1, DLX2, DLX4, DLX5, DLX6, DMAC1, DMAC2, DMAC2L, DMAP1,
DMBT1, DMBX1, DMC1, DMD, DMGDH, DMKN, DMPK, DMRT2, DMRTA1, DMRTA2, DMTF1, DMTN, DMWD, DMXL1, DMXL2, DNA2, DNAAF1, DNAAF10, DNAAF11, DNAAF19, DNAAF2, DNAAF3, DNAAF4, DNAAF5, DNAAF6,
DNAAF8, DNAAF9, DNAH10OS, DNAH11, DNAH12, DNAH14, DNAH2, DNAH3, DNAH5, DNAH6, DNAH7, DNAH8, DNAH9, DNAI1, DNAI2, DNAI3, DNAI4, DNAI7, DNAJA1, DNAJA2, DNAJA3, DNAJB1, DNAJB11, DNAJB12, DNAJB13,
DNAJB14, DNAJB2, DNAJB4, DNAJB5, DNAJB6, DNAJB8, DNAJB9, DNAJC1, DNAJC10, DNAJC11, DNAJC12, DNAJC13, DNAJC14, DNAJC16, DNAJC17, DNAJC18, DNAJC19, DNAJC2, DNAJC21, DNAJC22, DNAJC24, DNAJC25, DNAJC25-GNG10, DNAJC27, DNAJC28,
DNAJC3, DNAJC30, DNAJC4, DNAJC5, DNAJC5B, DNAJC6, DNAJC7, DNAJC8, DNAJC9, DNAL1, DNALI1, DNASE1, DNASE1L1, DNASE1L3, DNASE2, DNER, DNHD1, DNLZ, DNM1, DNM1L, DNM2, DNM3, DNMBP, DNMT1, DNMT3A,
DNMT3B, DNPEP, DNPH1, DNTTIP1, DNTTIP2, DOC2A, DOC2B, DOCK1, DOCK10, DOCK11, DOCK2, DOCK4, DOCK5, DOCK6, DOCK7, DOCK8, DOCK8-AS1, DOCK9, DOHH, DOK1, DOK2, DOK3, DOK4, DOK6, DOK7,
DOLK, DOLPP1, DONSON, DOP1A, DOP1B, DORIP1, DOT1L, DPAGT1, DPCD, DPEP1, DPEP2, DPF1, DPF2, DPF3, DPH1, DPH2, DPH3, DPH5, DPH6, DPH7, DPM1, DPM2, DPM3, DPP3, DPP4,
DPP6, DPP7, DPP8, DPP9, DPPA2, DPPA4, DPT, DPY19L1, DPY19L2, DPY19L3, DPY19L4, DPY30, DPYD, DPYS, DPYSL2, DPYSL3, DPYSL4, DPYSL5, DQX1, DR1, DRAM1, DRAM2, DRAP1, DRC1, DRC10,
DRC11, DRC11L, DRC12, DRC2, DRC3, DRC4, DRC5, DRC7, DRC8, DRC9, DRD2, DRD3, DRD4, DRG1, DRG2, DRGX, DROSHA, DSC2, DSCAM, DSCAML1, DSCC1, DSE, DSG2, DSG3, DSN1,
DSP, DST, DSTN, DSTYK, DTD1, DTD2, DTL, DTNA, DTNB, DTNBP1, DTWD1, DTWD2, DTX1, DTX3, DTX3L, DTX4, DTYMK, DUOX1, DUOXA2, DUS1L, DUS2, DUS3L, DUS4L, DUSP1, DUSP10,
DUSP11, DUSP12, DUSP13B, DUSP14, DUSP15, DUSP16, DUSP18, DUSP19, DUSP2, DUSP21, DUSP22, DUSP23, DUSP26, DUSP28, DUSP3, DUSP4, DUSP5, DUSP6, DUSP7, DUSP8, DUSP9, DUT, DVL1, DVL2, DVL3,
DXO, DYM, DYNC1H1, DYNC1I1, DYNC1I2, DYNC1LI1, DYNC1LI2, DYNC2H1, DYNC2I1, DYNC2I2, DYNC2LI1, DYNLL1, DYNLL2, DYNLRB1, DYNLRB2, DYNLT1, DYNLT2, DYNLT2B, DYNLT3, DYNLT4, DYNLT5, DYRK1A, DYRK1B, DYRK2, DYRK3,
DYRK4, DYSF, DZANK1, DZIP1, DZIP1L, DZIP3, E2F1, E2F2, E2F3, E2F4, E2F5, E2F6, E2F7, E2F8, E4F1, EAF1, EAF2, EAPP, EARS2, EBAG9, EBF1, EBF2, EBF4, EBI3, EBLN2,
EBNA1BP2, EBP, EBPL, ECD, ECE1, ECE2, ECH1, ECHDC1, ECHDC2, ECHDC3, ECI1, ECI2, ECM1, ECM2, ECPAS, ECRG4, ECSIT, ECT2, EDC3, EDC4, EDDM13, EDEM1, EDEM2, EDEM3, EDF1,
EDIL3, EDN1, EDN2, EDN3, EDNRA, EDRF1, EEA1, EED, EEF1A1, EEF1A2, EEF1AKMT1, EEF1AKMT2, EEF1AKMT3, EEF1AKMT4, EEF1AKMT4-ECE2, EEF1B2, EEF1D, EEF1E1, EEF1E1-BLOC1S5, EEF1G, EEF2, EEF2K, EEF2KMT, EEFSEC, EEIG1,
EEIG2, EEPD1, EFCAB10, EFCAB11, EFCAB12, EFCAB13, EFCAB14, EFCAB5, EFCAB6, EFCAB7, EFCAB8, EFCC1, EFEMP2, EFHB, EFHC1, EFHC2, EFHD1, EFHD2, EFL1, EFNA1, EFNA2, EFNA3, EFNA4, EFNA5, EFNB1,
EFNB2, EFNB3, EFR3A, EFR3B, EFS, EFTUD2, EGF, EGFL7, EGFR, EGLN1, EGLN2, EGLN3, EGR1, EGR2, EGR3, EGR4, EHBP1, EHBP1L1, EHD1, EHD2, EHD3, EHD4, EHF, EHHADH, EHMT1,
EHMT2, EI24, EID1, EID2, EID2B, EID3, EIF1, EIF1AD, EIF1AX, EIF1AY, EIF1B, EIF2A, EIF2AK1, EIF2AK2, EIF2AK3, EIF2AK4, EIF2B1, EIF2B2, EIF2B3, EIF2B4, EIF2B5, EIF2D, EIF2S1, EIF2S2, EIF2S3,
EIF3A, EIF3B, EIF3D, EIF3E, EIF3F, EIF3G, EIF3H, EIF3I, EIF3J, EIF3K, EIF3L, EIF3M, EIF4A1, EIF4A2, EIF4A3, EIF4B, EIF4E, EIF4E1B, EIF4E2, EIF4E3, EIF4EBP1, EIF4EBP2, EIF4EBP3, EIF4ENIF1, EIF4G1,
EIF4G2, EIF4G3, EIF4H, EIF5, EIF5A, EIF5A2, EIF5B, EIF6, EIPR1, ELAC1, ELAC2, ELANE, ELAPOR1, ELAPOR2, ELAVL1, ELAVL2, ELAVL3, ELAVL4, ELF1, ELF2, ELF3, ELF4, ELF5, ELFN1, ELFN2,
ELK1, ELK3, ELK4, ELL, ELL2, ELL3, ELMO1, ELMO2, ELMO3, ELMOD1, ELMOD2, ELMOD3, ELN, ELOA, ELOA3DP, ELOB, ELOC, ELOF1, ELOVL1, ELOVL2, ELOVL3, ELOVL4, ELOVL5, ELOVL6, ELOVL7,
ELP1, ELP2, ELP3, ELP4, ELP5, ELP6, EMB, EMC1, EMC10, EMC2, EMC3, EMC4, EMC6, EMC7, EMC8, EMC9, EMD, EME1, EME2, EMG1, EMID1, EMILIN1, EMILIN2, EML1, EML2,
EML3, EML4, EML5, EML6, EMP1, EMP2, EMP3, EMSY, EMX1, EN1, EN2, ENAH, ENAM, ENC1, ENDOD1, ENDOG, ENDOV, ENG, ENGASE, ENHO, ENKD1, ENKUR, ENO1, ENO3, ENOPH1,
ENOSF1, ENOX1, ENOX2, ENPP1, ENPP2, ENPP3, ENPP4, ENPP5, ENPP7, ENSA, ENTHD1, ENTPD2, ENTPD3, ENTPD4, ENTPD5, ENTPD6, ENTPD7, ENTPD8, ENTR1, ENTREP1, ENTREP3, ENY2, EOGT, EOLA1, EOLA2,
EOMES, EP300, EP400, EP400P1, EPB41, EPB41L1, EPB41L2, EPB41L3, EPB41L4A, EPB41L4B, EPB41L5, EPB42, EPC1, EPC2, EPCAM, EPCIP, EPDR1, EPG5, EPHA1, EPHA10, EPHA2, EPHA3, EPHA4, EPHA5, EPHA6,
EPHA7, EPHA8, EPHB1, EPHB2, EPHB3, EPHB4, EPHB6, EPHX1, EPHX2, EPHX3, EPM2A, EPM2AIP1, EPN1, EPN2, EPN3, EPO, EPOP, EPOR, EPPK1, EPRS1, EPS15, EPS15L1, EPS8, EPS8L1, EPS8L2,
EPS8L3, ERAL1, ERAP1, ERAP2, ERBB2, ERBB3, ERBB4, ERBIN, ERC1, ERC2, ERCC1, ERCC2, ERCC3, ERCC4, ERCC5, ERCC6, ERCC6L, ERCC6L2, ERCC8, EREG, ERF, ERFE, ERFL, ERG, ERG28,
ERGIC1, ERGIC2, ERGIC3, ERH, ERI1, ERI2, ERI3, ERICH1, ERICH2, ERICH3, ERICH6, ERICH6B, ERLEC1, ERLIN1, ERLIN2, ERLN, ERMAP, ERMARD, ERMN, ERMP1, ERN1, ERN2, ERO1A, ERO1B, ERP27,
ERP29, ERP44, ERRFI1, ERV3-1, ERVK3-1, ERVMER34-1, ESAM, ESCO1, ESCO2, ESD, ESF1, ESPL1, ESPN, ESPNL, ESR1, ESR2, ESRP1, ESRP2, ESRRA, ESRRG, ESS2, ESYT1, ESYT2, ESYT3, ETAA1,
ETDC, ETF1, ETFA, ETFB, ETFBKMT, ETFDH, ETFRF1, ETHE1, ETNK1, ETNK2, ETNPPL, ETS1, ETS2, ETV1, ETV2, ETV3, ETV4, ETV5, ETV6, ETV7, EVA1A, EVA1B, EVA1C, EVC, EVC2,
EVI2A, EVI2B, EVI5, EVI5L, EVL, EVPL, EVX1, EWSR1, EXD1, EXD2, EXD3, EXO1, EXO5, EXOC1, EXOC1L, EXOC2, EXOC3, EXOC3L1, EXOC3L2, EXOC3L4, EXOC4, EXOC5, EXOC6, EXOC6B, EXOC7,
EXOC8, EXOG, EXOSC1, EXOSC10, EXOSC2, EXOSC3, EXOSC4, EXOSC5, EXOSC6, EXOSC7, EXOSC8, EXOSC9, EXPH5, EXT1, EXT2, EXTL1, EXTL2, EXTL3, EYA1, EYA2, EYA3, EYA4, EYS, EZH1, EZH2,
EZR, F10, F11, F11R, F12, F13B, F2, F2R, F2RL1, F2RL2, F2RL3, F3, F5, F7, F8, FA2H, FAABTP, FAAH, FAAH2, FAAP100, FAAP20, FAAP24, FABP1, FABP3, FABP5,
FABP6, FADD, FADS1, FADS2, FADS3, FADS6, FAF1, FAF2, FAH, FAHD1, FAHD2A, FAIM, FAIM2, FAM107A, FAM107B, FAM110A, FAM110B, FAM110D, FAM111A, FAM111B, FAM114A1, FAM114A2, FAM117A, FAM117B, FAM120A,
FAM120A2P, FAM120AOS, FAM120B, FAM120C, FAM124A, FAM124B, FAM131A, FAM131B, FAM131C, FAM133A, FAM133B, FAM135A, FAM135B, FAM13A, FAM13B, FAM13C, FAM149A, FAM149B1, FAM151B, FAM156A, FAM161A, FAM161B, FAM162A, FAM162B, FAM163A,
FAM163B, FAM167A, FAM168A, FAM168B, FAM169A, FAM171A1, FAM171A2, FAM171B, FAM174A, FAM174B, FAM174C, FAM177A1, FAM177B, FAM178B, FAM181B, FAM182B, FAM184A, FAM185A, FAM186A, FAM187A, FAM193A, FAM193B, FAM194C, FAM199X, FAM204A,
FAM209A, FAM20A, FAM20B, FAM216A, FAM217B, FAM218A, FAM219A, FAM219B, FAM220A, FAM221A, FAM221B, FAM222A, FAM222B, FAM227A, FAM227B, FAM228A, FAM228B, FAM229A, FAM229B, FAM234A, FAM234B, FAM237A, FAM240A, FAM241A, FAM241B,
FAM24B, FAM32A, FAM3A, FAM3B, FAM3C, FAM3D, FAM43A, FAM43B, FAM47E, FAM50A, FAM50B, FAM53A, FAM53B, FAM53C, FAM76A, FAM76B, FAM78A, FAM78B, FAM81A, FAM81B, FAM86B1, FAM86C1P, FAM89B, FAM8A1, FAM91A1,
FAN1, FANCA, FANCB, FANCC, FANCD2, FANCD2OS, FANCE, FANCG, FANCI, FANCL, FANCM, FANK1, FAP, FAR1, FAR2, FARP1, FARP2, FARS2, FARSA, FAS, FASLG, FASN, FASTK, FASTKD1, FASTKD2,
FASTKD3, FASTKD4, FASTKD5, FAT1, FAT2, FAT3, FAT4, FAU, FAXC, FAXDC2, FBF1, FBH1, FBL, FBLIM1, FBLL1, FBLN1, FBLN2, FBLN5, FBLN7, FBN1, FBN2, FBN3, FBP1, FBRS, FBRSL1,
FBXL12, FBXL13, FBXL14, FBXL15, FBXL16, FBXL17, FBXL18, FBXL19, FBXL2, FBXL20, FBXL22, FBXL3, FBXL4, FBXL5, FBXL6, FBXL7, FBXL8, FBXL9P, FBXO11, FBXO15, FBXO16, FBXO17, FBXO2, FBXO21, FBXO22,
FBXO24, FBXO25, FBXO27, FBXO28, FBXO3, FBXO30, FBXO31, FBXO32, FBXO33, FBXO34, FBXO36, FBXO38, FBXO4, FBXO40, FBXO41, FBXO42, FBXO43, FBXO44, FBXO45, FBXO46, FBXO48, FBXO5, FBXO6, FBXO7, FBXO8,
FBXO9, FBXW11, FBXW2, FBXW4, FBXW5, FBXW7, FBXW8, FBXW9, FCER1A, FCER1G, FCER2, FCF1, FCGR2A, FCGRT, FCHO1, FCHO2, FCHSD2, FCMR, FCRL1, FCRL4, FCRL5, FCRL6, FCRLA, FCRLB, FCSK,
FDFT1, FDPS, FDX1, FDX2, FDXACB1, FDXR, FECH, FEM1A, FEM1B, FEM1C, FEN1, FER, FERMT1, FERMT2, FERMT3, FERRY3, FES, FETUB, FEV, FEZ1, FEZ2, FEZF2, FFAR2, FFAR3, FFAR4,
FGA, FGD1, FGD2, FGD4, FGD5, FGD6, FGF1, FGF10, FGF11, FGF12, FGF13, FGF14, FGF16, FGF17, FGF18, FGF2, FGF21, FGF22, FGF23, FGF5, FGF6, FGF9, FGFBP2, FGFBP3, FGFR1,
FGFR1OP2, FGFR2, FGFR3, FGFR4, FGFRL1, FGG, FGGY, FGL1, FGL2, FGR, FH, FHAD1, FHDC1, FHIP1A, FHIP1B, FHIP2A, FHIP2B, FHIT, FHL2, FHL3, FHOD1, FHOD3, FIBCD1, FIBP, FICD,
FIG4, FIGN, FIGNL1, FILIP1L, FIMP1, FIP1L1, FIRRM, FIS1, FITM2, FIZ1, FJX1, FKBP10, FKBP11, FKBP14, FKBP15, FKBP1A, FKBP1B, FKBP2, FKBP3, FKBP4, FKBP5, FKBP7, FKBP8, FKBP9, FKBPL,
FKRP, FKSG49, FKSG59, FKSG62, FKTN, FLAD1, FLCN, FLI1, FLII, FLNA, FLNB, FLOT1, FLOT2, FLRT2, FLRT3, FLT1, FLT3, FLT3LG, FLT4, FLVCR1, FLVCR2, FLYWCH1, FLYWCH2, FMC1, FMN1,
FMN2, FMNL1, FMNL2, FMNL3, FMO3, FMO4, FMO5, FMR1, FN1, FN3K, FN3KRP, FNBP1, FNBP1L, FNBP4, FNDC1, FNDC11, FNDC3A, FNDC3B, FNDC4, FNDC5, FNDC8, FNIP1, FNIP2, FNTA, FNTB,
FOCAD, FOLH1, FOLR1, FOLR2, FOLR3, FOS, FOSB, FOSL1, FOSL2, FOXA1, FOXA2, FOXA3, FOXB1, FOXC1, FOXD1, FOXD2, FOXD3, FOXF1, FOXH1, FOXI1, FOXI3, FOXJ1, FOXJ2, FOXJ3, FOXK1,
FOXK2, FOXL1, FOXL2NB, FOXM1, FOXN2, FOXN3, FOXN4, FOXO1, FOXO3, FOXO4, FOXO6, FOXP1, FOXP2, FOXP4, FOXR1, FOXRED1, FOXRED2, FOXS1, FPGS, FPGT, FPR1, FPR2, FRA10AC1, FRAS1, FRAT1,
FRAT2, FREM1, FREM2, FREY1, FRG1, FRMD1, FRMD3, FRMD4A, FRMD4B, FRMD5, FRMD6, FRMD8, FRMPD2, FRRS1, FRRS1L, FRS2, FRS3, FRY, FRYL, FSAF1, FSBP, FSCN1, FSCN2, FSCN3, FSD1,
FSD1L, FSD2, FSHB, FSIP1, FSIP2, FST, FSTL1, FSTL3, FSTL4, FSTL5, FTCD, FTCDNL1, FTH1, FTL, FTO, FTSJ1, FTSJ3, FUBP1, FUBP3, FUCA1, FUCA2, FUNDC1, FUNDC2, FUOM, FURIN,
FUS, FUT1, FUT2, FUT3, FUT4, FUT5, FUT6, FUT7, FUT8, FUT9, FUZ, FXN, FXR1, FXR2, FXYD1, FXYD2, FXYD3, FXYD4, FXYD5, FXYD6, FXYD7, FYB1, FYCO1, FYN, FYRD1,
FYTTD1, FZD1, FZD2, FZD3, FZD4, FZD5, FZD6, FZD7, FZD8, FZD9, FZR1, G0S2, G2E3, G3BP1, G3BP2, G6PC3, G6PD, GAA, GAB1, GAB2, GAB3, GABARAP, GABARAPL1, GABARAPL2, GABBR1,
GABBR2, GABPA, GABPB1, GABPB2, GABRA1, GABRA3, GABRA6, GABRB2, GABRB3, GABRE, GABRP, GABRQ, GABRR1, GABRR2, GABRR3, GAD1, GADD45A, GADD45B, GADD45G, GADD45GIP1, GADL1, GAK, GAL3ST1, GAL3ST4, GALC,
GALE, GALK1, GALK2, GALM, GALNS, GALNT1, GALNT10, GALNT11, GALNT12, GALNT13, GALNT14, GALNT15, GALNT16, GALNT17, GALNT18, GALNT2, GALNT3, GALNT4, GALNT5, GALNT6, GALNT7, GALNT8, GALNT9, GALNTL5, GALNTL6,
GALR2, GALT, GAMT, GAN, GANAB, GANC, GAP43, GAPDH, GAPT, GAPVD1, GAR1, GAREM1, GAREM2, GARIN3, GARIN4, GARIN5A, GARNL3, GARRE1, GARS1, GART, GAS1, GAS2, GAS2L1, GAS2L2, GAS2L3,
GAS6, GAS7, GASK1A, GASK1B, GAST, GATA1, GATA2, GATA3, GATA4, GATA5, GATA6, GATAD1, GATAD2A, GATAD2B, GATB, GATC, GATD1, GATD3B, GATM, GBA1, GBA2, GBE1, GBF1, GBGT1, GBP1,
GBP2, GBP4, GBP5, GBP6, GBX1, GBX2, GCA, GCAT, GCC1, GCC2, GCDH, GCFC2, GCH1, GCHFR, GCK, GCKR, GCLC, GCLM, GCN1, GCNT1, GCNT2, GCNT3, GCSAM, GCSAML, GCSH,
GDAP1, GDAP2, GDE1, GDF1, GDF15, GDF2, GDF5, GDF6, GDF7, GDF9, GDI1, GDI2, GDNF, GDPD1, GDPD2, GDPD4, GDPD5, GDPGP1, GEM, GEMIN2, GEMIN4, GEMIN5, GEMIN6, GEMIN7, GEMIN8,
GEN1, GET1, GET3, GET4, GFAP, GFER, GFI1, GFI1B, GFM1, GFM2, GFOD1, GFOD2, GFPT1, GFPT2, GFRA2, GFRA3, GFUS, GGA1, GGA2, GGA3, GGACT, GGCT, GGCX, GGH, GGN,
GGNBP2, GGPS1, GGT1, GGT7, GH1, GH2, GHDC, GHITM, GHR, GHRH, GHRHR, GHRL, GID4, GID8, GIGYF1, GIGYF2, GIMAP1, GIMAP1-GIMAP5, GIMAP2, GIMAP4, GIMAP6, GIMAP8, GIN1, GINM1, GINS1,
GINS2, GINS3, GINS4, GIPC1, GIPC2, GIPC3, GIPR, GIT1, GIT2, GJA1, GJA3, GJA8, GJB3, GJC1, GJC3, GJD3, GK, GK5, GKN2, GLA, GLB1, GLB1L, GLB1L2, GLB1L3, GLCCI1,
GLCE, GLDC, GLDN, GLE1, GLG1, GLI1, GLI2, GLI3, GLI4, GLIPR1, GLIPR1L1, GLIPR1L2, GLIPR2, GLIS1, GLIS2, GLMN, GLMP, GLO1, GLOD4, GLP1R, GLP2R, GLRA1, GLRB, GLRX, GLRX2,
GLRX3, GLRX5, GLS, GLS2, GLT1D1, GLT8D1, GLT8D2, GLTP, GLTPD2, GLUD1, GLUL, GLYATL1, GLYATL2, GLYCTK, GLYR1, GM2A, GMCL1, GMDS, GMEB1, GMEB2, GMFB, GMFG, GMIP, GMNC, GMNN,
GMPPA, GMPPB, GMPR, GMPR2, GMPS, GNA11, GNA12, GNA13, GNA15, GNAI1, GNAI2, GNAI3, GNAL, GNAO1, GNAQ, GNAS, GNAT1, GNAT2, GNAT3, GNAZ, GNB1, GNB1L, GNB2, GNB3, GNB4,
GNB5, GNE, GNG10, GNG11, GNG12, GNG2, GNG3, GNG4, GNG5, GNG7, GNGT2, GNL1, GNL2, GNL3, GNL3L, GNMT, GNPAT, GNPDA1, GNPDA2, GNPNAT1, GNPTAB, GNPTG, GNS, GOLGA1, GOLGA2,
GOLGA3, GOLGA4, GOLGA5, GOLGA7, GOLGA8A, GOLGA8B, GOLGB1, GOLIM4, GOLM1, GOLM2, GOLPH3, GOLPH3L, GOLT1A, GOLT1B, GON4L, GON7, GOPC, GORAB, GORASP1, GORASP2, GOSR1, GOSR2, GOT1, GOT2, GP1BB,
GP2, GP6, GP9, GPA33, GPAA1, GPALPP1, GPAM, GPANK1, GPAT3, GPAT4, GPATCH1, GPATCH11, GPATCH2, GPATCH2L, GPATCH3, GPATCH4, GPATCH8, GPBAR1, GPBP1, GPBP1L1, GPC1, GPC2, GPC3, GPC4, GPC5,
GPC6, GPCPD1, GPD1, GPD1L, GPD2, GPER1, GPHN, GPHRA, GPHRB, GPI, GPKOW, GPLD1, GPM6A, GPN1, GPN2, GPN3, GPNMB, GPR101, GPR107, GPR108, GPR132, GPR135, GPR137, GPR137B, GPR137C,
GPR141, GPR143, GPR146, GPR148, GPR150, GPR155, GPR156, GPR157, GPR158, GPR160, GPR161, GPR162, GPR17, GPR173, GPR176, GPR18, GPR180, GPR183, GPR19, GPR20, GPR21, GPR22, GPR3, GPR33, GPR35,
GPR37, GPR37L1, GPR39, GPR4, GPR6, GPR62, GPR63, GPR65, GPR68, GPR75, GPR78, GPR82, GPR84, GPR85, GPRASP3, GPRC5A, GPRC5B, GPRC5C, GPRIN1, GPRIN2, GPRIN3, GPS1, GPS2, GPSM1, GPSM2,
GPSM3, GPT, GPT2, GPX1, GPX2, GPX3, GPX4, GPX8, GRAMD1A, GRAMD1B, GRAMD1C, GRAMD2A, GRAMD2B, GRAMD4, GRAP, GRAP2, GRB10, GRB14, GRB2, GRB7, GREB1, GREB1L, GREM2, GRHL1, GRHL2,
GRHL3, GRHPR, GRIA2, GRIA4, GRID2, GRID2IP, GRIFIN, GRIK2, GRIK4, GRIK5, GRIN1, GRIN2A, GRIN3B, GRINA, GRIP1, GRIP2, GRIPAP1, GRK1, GRK2, GRK3, GRK4, GRK5, GRK6, GRM1, GRM2,
GRM4, GRM7, GRM8, GRN, GRP, GRPEL1, GRPEL2, GRSF1, GRTP1, GRWD1, GRXCR2, GSAP, GSC2, GSDMB, GSDMC, GSDMD, GSDME, GSE1, GSK3A, GSK3B, GSKIP, GSN, GSPT1, GSPT2, GSR,
GSS, GSTA1, GSTA4, GSTCD, GSTK1, GSTM2, GSTM3, GSTM4, GSTO1, GSTO2, GSTP1, GSTZ1, GSX1, GSX2, GTF2A1, GTF2A2, GTF2B, GTF2E1, GTF2E2, GTF2F1, GTF2F2, GTF2H1, GTF2H2C, GTF2H3, GTF2H4,
GTF2H5, GTF2I, GTF2IRD1, GTF2IRD2B, GTF3A, GTF3C1, GTF3C2, GTF3C3, GTF3C4, GTF3C5, GTF3C6, GTPBP1, GTPBP10, GTPBP2, GTPBP3, GTPBP4, GTPBP6, GTPBP8, GTSE1, GTSF1, GUCA1B, GUCA1C, GUCA2A, GUCA2B, GUCD1,
GUCY1A1, GUCY1A2, GUCY1B1, GUF1, GUK1, GULP1, GUSB, GVQW3, GXYLT1, GXYLT2, GYG1, GYG2, GYPA, GYPB, GYPC, GYPE, GYS1, GZF1, GZMA, H1-0, H1-1, H1-10, H1-2, H1-3, H1-4,
H1-5, H1-6, H1-8, H2AC11, H2AC12, H2AC14, H2AC18, H2AC20, H2AC21, H2AC25, H2AC4, H2AC6, H2AC7, H2AJ, H2AX, H2AZ1, H2AZ2, H2BC11, H2BC12, H2BC13, H2BC14, H2BC15, H2BC17, H2BC18, H2BC21,
H2BC26, H2BC3, H2BC4, H2BC5, H2BC9, H3-3A, H3C1, H3C15, H4C1, H6PD, HAAO, HABP2, HABP4, HACD1, HACD2, HACD3, HACD4, HACE1, HACL1, HACL2, HADH, HADHA, HADHB, HAGH, HAGHL,
HAL, HAMP, HAND2, HAP1, HAPLN1, HAPLN2, HAPLN4, HAPSTR1, HARBI1, HARS1, HARS2, HAS1, HAS3, HASPIN, HAT1, HAUS1, HAUS2, HAUS3, HAUS4, HAUS5, HAUS6, HAUS7, HAUS8, HAVCR1, HAVCR2,
HAX1, HBD, HBE1, HBEGF, HBG2, HBP1, HBQ1, HBS1L, HCAR1, HCCS, HCFC1, HCFC1R1, HCFC2, HCK, HCLS1, HCN1, HCN3, HCST, HDAC1, HDAC10, HDAC11, HDAC2, HDAC3, HDAC4, HDAC5,
HDAC6, HDAC7, HDAC8, HDAC9, HDDC2, HDDC3, HDGF, HDGFL2, HDGFL3, HDHD2, HDHD3, HDHD5, HDIP1, HDLBP, HDX, HEATR1, HEATR3, HEATR4, HEATR5A, HEATR5B, HEATR6, HEBP1, HEBP2, HECA, HECTD1,
HECTD2, HECTD3, HECTD4, HECW1, HECW2, HEG1, HELB, HELLS, HELQ, HELT, HELZ, HELZ2, HEMGN, HEMK1, HEMK2, HENMT1, HEPACAM2, HEPH, HEPHL1, HEPN1, HERC1, HERC3, HERC4, HERC5, HERC6,
HERPUD1, HERPUD2, HES1, HES2, HES4, HES5, HES6, HES7, HESX1, HEXA, HEXB, HEXD, HEXIM1, HEXIM2, HEY1, HEY2, HEYL, HFE, HFM1, HGD, HGFAC, HGH1, HGS, HGSNAT, HHAT,
HHATL, HHEX, HHIP, HHIPL1, HHIPL2, HIBADH, HIBCH, HIC1, HID1, HIF1A, HIF1AN, HIF3A, HIGD1A, HIGD2A, HIGD2B, HIKESHI, HILPDA, HINFP, HINT1, HINT2, HINT3, HIP1, HIP1R, HIPK1, HIPK2,
HIPK3, HIPK4, HIRA, HIRIP3, HIVEP1, HIVEP2, HIVEP3, HJURP, HJV, HK1, HK2, HK3, HKDC1, HLA-A, HLA-DMA, HLA-DMB, HLA-DPB1, HLA-DQA1, HLA-DRA, HLA-F, HLCS, HLF, HLTF, HLX, HM13,
HMBOX1, HMBS, HMCES, HMCN1, HMCN2, HMG20A, HMG20B, HMGA1, HMGA2, HMGB1, HMGB2, HMGB3, HMGCL, HMGCLL1, HMGCR, HMGCS1, HMGN1, HMGN2, HMGN3, HMGN4, HMGXB3, HMGXB4, HMMR, HMOX1, HMOX2,
HMX3, HNF1A, HNF1B, HNF4A, HNF4G, HNMT, HNRNPA0, HNRNPA1, HNRNPA1L3, HNRNPA2B1, HNRNPA3, HNRNPAB, HNRNPC, HNRNPD, HNRNPDL, HNRNPF, HNRNPH1, HNRNPH2, HNRNPH3, HNRNPK, HNRNPL, HNRNPLL, HNRNPM, HNRNPR, HNRNPU,
HNRNPUL1, HNRNPUL2, HNRNPUL2-BSCL2, HOATZ, HOGA1, HOMER1, HOMER2, HOMER3, HOMEZ, HOOK1, HOOK2, HOOK3, HORMAD1, HOXA1, HOXA10, HOXA11, HOXA13, HOXA3, HOXA4, HOXA5, HOXA6, HOXA7, HOXA9, HOXB2, HOXB3,
HOXB5, HOXB6, HOXB7, HOXB9, HOXC10, HOXC12, HOXC13, HOXC4, HOXC5, HOXC6, HOXC9, HOXD1, HOXD10, HOXD12, HOXD3, HOXD8, HP, HP1BP3, HPCA, HPCAL1, HPCAL4, HPD, HPDL, HPF1, HPGDS,
HPN, HPRT1, HPS1, HPS3, HPS4, HPS5, HPS6, HPSE, HPX, HRAS, HRC, HRCT1, HRG, HRH1, HRH2, HRH3, HRK, HROB, HS1BP3, HS2ST1, HS3ST1, HS3ST3A1, HS3ST3B1, HS3ST4, HS3ST5,
HS6ST1, HS6ST3, HSBP1, HSBP1L1, HSCB, HSD11B1, HSD11B1L, HSD11B2, HSD17B1, HSD17B10, HSD17B11, HSD17B12, HSD17B14, HSD17B2, HSD17B4, HSD17B6, HSD17B7, HSD3B7, HSDL1, HSDL2, HSF1, HSF2, HSF2BP, HSF4, HSH2D,
HSP90AA1, HSP90AB1, HSP90B1, HSPA12A, HSPA13, HSPA14, HSPA1A, HSPA1B, HSPA1L, HSPA2, HSPA4, HSPA4L, HSPA5, HSPA6, HSPA8, HSPA9, HSPB1, HSPB3, HSPB6, HSPB8, HSPB9, HSPBAP1, HSPBP1, HSPD1, HSPE1,
HSPE1-MOB4, HSPG2, HSPH1, HTATIP2, HTATSF1, HTD2, HTR1A, HTR2B, HTR3A, HTR3B, HTR3D, HTR3E, HTR4, HTR5A, HTR6, HTR7, HTRA2, HTT, HUNK, HUS1, HUWE1, HVCN1, HYAL1, HYAL2, HYAL3,
HYCC1, HYCC2, HYDIN, HYI, HYKK, HYLS1, HYOU1, HYPK, IAH1, IAPP, IARS1, IARS2, IBA57, IBTK, ICA1, ICA1L, ICAM1, ICAM2, ICAM3, ICAM4, ICAM5, ICE1, ICE2, ICMT, ICOS,
ID1, ID2, ID3, ID4, IDE, IDH1, IDH2, IDH3A, IDH3B, IDH3G, IDI1, IDI2, IDNK, IDO1, IDS, IDUA, IER2, IER3, IER3IP1, IER5, IER5L, IFFO1, IFFO2, IFI16, IFI27,
IFI27L1, IFI27L2, IFI30, IFI35, IFI44L, IFI6, IFIH1, IFIT1, IFIT2, IFIT5, IFITM1, IFITM2, IFITM3, IFITM5, IFNA2, IFNAR1, IFNAR2, IFNB1, IFNGR1, IFNGR2, IFNLR1, IFRD1, IFRD2, IFT122, IFT140,
IFT172, IFT20, IFT22, IFT25, IFT27, IFT38, IFT43, IFT46, IFT52, IFT54, IFT56, IFT57, IFT70A, IFT70B, IFT74, IFT80, IFT81, IFT88, IFTAP, IGDCC3, IGDCC4, IGF1, IGF1R, IGF2, IGF2BP1,
IGF2BP2, IGF2BP3, IGF2R, IGFALS, IGFBP1, IGFBP2, IGFBP3, IGFBP4, IGFBP6, IGFBP7, IGFL3, IGFL4, IGFLR1, IGFN1, IGHA2, IGHMBP2, IGHV1-24, IGHV1-45, IGHV7-81, IGKC, IGKV1-27, IGKV3-20, IGKV4-1, IGKV6D-41, IGLC1,
IGLJ2, IGLJ5, IGLL1, IGLL5, IGLV1-44, IGLV1-47, IGLV1-51, IGLV2-14, IGLV2-18, IGLV2-33, IGLV2-8, IGLV3-12, IGLV3-19, IGLV3-21, IGLV3-22, IGLV3-25, IGLV3-9, IGLV4-60, IGLV4-69, IGLV6-57, IGLV7-43, IGLV7-46, IGLV9-49, IGSF11, IGSF21,
IGSF23, IGSF3, IGSF8, IGSF9, IGSF9B, IHO1, IK, IKBIP, IKBKB, IKBKE, IKBKG, IKZF1, IKZF2, IKZF3, IKZF4, IKZF5, IL10, IL10RA, IL10RB, IL11, IL11RA, IL12A, IL12B, IL12RB1, IL12RB2,
IL13RA1, IL13RA2, IL15, IL15RA, IL16, IL17B, IL17C, IL17D, IL17RA, IL17RB, IL17RC, IL17RD, IL17RE, IL18, IL18BP, IL18R1, IL18RAP, IL19, IL1A, IL1B, IL1R1, IL1R2, IL1RAP, IL1RAPL1, IL1RAPL2,
IL1RN, IL2, IL20, IL20RA, IL20RB, IL21R, IL23A, IL23R, IL27RA, IL2RA, IL2RB, IL2RG, IL3, IL31, IL31RA, IL33R, IL34, IL36RN, IL40, IL4I1, IL4R, IL5, IL5RA, IL6, IL6R,
IL6ST, IL7, IL7R, IL9R, ILDR1, ILDR2, ILF2, ILF3, ILK, ILKAP, ILRUN, IMMP1L, IMMP2L, IMMT, IMP3, IMP4, IMPA1, IMPA2, IMPACT, IMPDH1, IMPDH2, IMPG1, INA, INAFM1, INAFM2,
INAVA, INCA1, INCENP, INF2, ING1, ING2, ING3, ING4, ING5, INHA, INHBA, INHBB, INHBE, INIP, INKA1, INKA2, INMT, INO80, INO80B, INO80B-WBP1, INO80C, INO80D, INO80E, INPP1, INPP4A,
INPP4B, INPP5A, INPP5B, INPP5D, INPP5E, INPP5F, INPP5J, INPP5K, INPPL1, INSC, INSIG1, INSIG2, INSL5, INSL6, INSM2, INSR, INSRR, INSYN1, INSYN2B, INTS1, INTS10, INTS11, INTS12, INTS13, INTS14,
INTS15, INTS2, INTS3, INTS4, INTS5, INTS6, INTS6L, INTS7, INTS8, INTS9, INTU, INVS, IP6K1, IP6K2, IPCEF1, IPMK, IPO11, IPO13, IPO4, IPO5, IPO7, IPO8, IPO9, IPPK, IQANK1,
IQCB1, IQCC, IQCE, IQCF2, IQCH, IQCJ, IQCJ-SCHIP1, IQCK, IQCN, IQGAP1, IQGAP2, IQGAP3, IQSEC1, IQSEC2, IQSEC3, IQUB, IRAG2, IRAK1, IRAK1BP1, IRAK2, IRAK3, IRAK4, IREB2, IRF1, IRF2

Transcription factor: KDM1A (lysine demethylase 1A)
